achromatopsia 7
Caenorhabditis elegans, Alliance of Genome Resources disease annotations

An achromatopsia that has material basis in homozygous or compound heterozygous mutation in the ATF6 gene on chromosome 1q23.

Identifier: DOID:0110009
Synonyms: ACHM7; ATF6-related condition; ATF6-RELATED DISORDERS
Parent terms: is a autosomal recessive disease; is a achromatopsia
Evidence codes: IEA electronic annotation

Associated genes (1):
- atf-6 (Transcription factor atf-6 homolog): implicated via orthology, IEA based on ATF6 (Hsa), Atf6 (Mmu)
